Organism: Mus musculus (genes given as human orthologs)
Source: Harmonizome dataset Allen Brain Atlas Adult Mouse Brain Tissue Gene Expression Profiles
Set type: tissue
Association: gene-tissue associations by differential expression of gene across tissues
Measurement: gene expression by in situ hybridization

High expression (1642):
IL36B, STK4, WFDC9, H2AZ1, PGLYRP1, CD177, GPR21, CHID1, PIGQ, ZBTB49, CHMP2B, SPZ1, STAT5A, PDHA1, TC2N, SPMIP3, PFKFB3, TBCB, TOPORS, C1orf116, TMEM168, C7orf25, SLC23A2, GCC2, MRM1,
NDOR1, FLVCR2, SARS1, C12orf71, VPREB3, OAS1, MRTO4, GRIK4, IWS1, ZC3H8, GKN1, ARK2N, GYPC, CYP2R1, VEGFA, GEN1, SACK1A, TTC24, HARS2, PGS1, ACSF3, UBAP1, ITGBL1, MSH4, SUOX,
PTPN7, PNLIPRP1, LEPROTL1, EIF1AX, EFCAB14, RHOD, PTPRCAP, ARHGAP30, GULP1, CNNM3, SLC9A1, SVOPL, UBL4A, EXOC3, UBAC1, NFAM1, ACBD6, TCAF2, STK39, ZNF398, OSBPL9, CTSK, HOXA5, USP25, POLG2,
TIMM17A, ARHGEF7, ENTPD5, ACOXL, DIS3L, WDR41, MATCAP1, FASTKD3, NR1D2, TRPC7, ROBO4, VAX2, SLC45A4, NEK4, GAS2, SCRN2, TRIM60, CBX1, KYAT3, CCDC158, ACOX2, PSMD7, THNSL1, KANSL3, GABPB1,
SMIM24, SHLD2, RILP, TIMM9, PCDHB11, CTSB, ABCA5, ZNF518B, TRPC5, PCNX1, CA13, HEXA, PDCD10, SHROOM2, MRRF, GFUS, TAF2, TNFSF13B, H2AJ, ZKSCAN2, TEN1, AKR1C4, PPIL1, ASCC3, ZNF354C,
THUMPD2, ARHGAP9, MBD3L1, IQSEC3, TRIM31, HAUS7, SP110, IFT88, AK3, ARL9, INTU, SPIDR, HOXC9, GUCD1, HSD17B1, CNTD1, LARP4B, IVD, RUVBL1, F2RL2, VWA5B2, SLC25A35, SCFD2, URGCP, NLRP10,
STK35, ERICH6B, DDA1, WDR91, OARD1, PIK3R6, MORC4, SLC7A13, SLC13A3, TAF1B, UBA1, LPAR6, PRPF6, DLX3, KRT5, CDH26, TAF4B, LKAAEAR1, CLEC12A, MRPL43, FBXW9, KIAA2013, TAS2R41, GMEB2, MICU3,
CHMP4C, TRMT2B, ADAMTS5, ADAP2, KIAA0930, RPL4, FBLN2, PAPOLB, ATP6V1G1, CCDC120, TMEM171, PTGFR, ASXL2, PSMD4, GPAA1, SNRPA1, USH1C, HTR2C, FIZ1, MISP, ENTPD7, VLDLR, RPS4Y1, GLMP, VPS37A,
CENPK, RAB10, LIAT1, ZCCHC7, DHRS4, TSEN2, SYNE4, ATP9A, DNAI2, GLUD1, EPHA10, GPANK1, LYG1, KCNK5, TRNAU1AP, HSPB6, SLC25A10, SERTAD3, CEP57, DUSP28, ZC3H12A, GAL3ST4, TCAP, BTRC, ZBTB37,
UCK2, RMDN3, TEX9, ATP1A4, IGFBP3, TRIM2, SPATA20, PIPOX, FBXO28, APOA4, EYA4, SKIDA1, ABCB8, TBC1D16, SNRPD1, USP31, BAZ1B, TFPT, TBL3, ASPRV1, MMP8, LYSMD2, SAMD8, ATXN2, ZNF729,
NABP1, NDUFA12, ERMAP, FZD4, PROX2, OR52J3, ERBB3, DKC1, USP36, COPS7B, PLA2G12A, TOMM40, COQ10A, GHITM, NAP1L2, TMIE, CHP2, PI4K2A, MEIS3, EML4, SP6, ZNF438, EBNA1BP2, TSACC, HOXB1,
ALKBH6, C16orf95, MYRFL, VPS33B, TCP11X2, CLDN18, PCSK4, STK36, ABCG1, CFAP300, ABCC1, INTS1, GPS2, LOC100130301, PSCA, FBXO31, UQCC6, TRAM1L1, NEURL3, SCARA5, MAP7D1, BCAR3, TPP2, POLM, ANAPC1,
GDI2, CARNS1, ARHGAP10, NGDN, RAB9B, RUNX3, EYA1, CARD19, OSGEPL1, KCTD5, UPP1, TKFC, AGPAT2, TNNI2, ZBTB26, CHRNE, RBM48, NRF1, MGAT5B, SLC47A1, BAX, SCX, FFAR2, RNFT1, PRSS35,
ETV4, CDCA5, SDCBP2, RDH12, SPOUT1, MRI1, MAP2, AVPR2, EIF3E, FAM111A, CHD4, SLC39A4, TOR1AIP1, SYNJ1, PPA2, SSRP1, AK8, AMOTL2, B2M, ABCA3, SMIM3, NRM, PPP2R1A, C3orf62, DNAH7,
NXPE2, H2BC18, HUS1, KICS2, PRDM11, RHPN2, MTUS2, PCDH9, FLVCR1, ACTR1A, KCNA7, ELMO3, ARMC6, PCDHB15, ANGPTL7, KIAA0825, HEG1, TRPM2, MMRN2, CPSF4, OIT3, CSTF1, BST1, BCLAF1, THAP7,
CLDN17, ECE1, MARCHF3, ADAM28, RNF157, HPD, TBC1D10B, ARID5B, REM2, LMO4, ATP6V0D2, TNRC18, LGMN, INTS4, BEST2, CAPG, MED28, LOC100652824, ANKIB1, MIEF1, SHC4, TBC1D10A, FASTKD1, INO80C, HOXB5,
WDR44, RNF103, JPT2, LYZL6, RSPH14, OR13D1, DMAP1, HP, OR1L8, LMNA, ERCC4, ARPC5L, KL, TICAM2, RALGPS1, BGN, SPATC1L, AHCYL1, ARHGAP45, SEPTIN10, MAPK13, NDUFB7, CCDC82, ELP6, SART1,
C14orf39, AZI2, CTNNAL1, IKBKG, CHGA, ADAMTS6, PRIM1, RPL7A, PWWP3B, NUP85, FBXW2, PAX1, GSTCD, SLC27A1, CBLIF, ENTPD3, CRAMP1, F2RL3, DNAJC18, SESN2, SLC9A4, HOXA3, DCAF4, PRSS42P, SOX14,
SEC31B, ZBTB40, SRSF10, DHX57, ZNF454, MUM1, RHBDF2, PSME2, ASAP2, SLC12A9, PRRG3, HORMAD2, NFKB1, SUCLG1, FAM76B, DNMBP, C1R, MYO1D, HSP90AB1, SLC34A1, PXMP4, LSM6, GSTO1, TMEM11, TANGO2,
ACSS2, LAMB1, DPP9, SPATA22, ACTR10, EIF1AY, TSPYL4, RPS19BP1, TNFSF12, ZNF275, PLCD4, TMC7, HEXIM2, ILRUN, SPPL3, SPIRE2, TLCD3A, SLC7A1, SEC24C, BAZ2A, SIRT2, EYA3, MAP7D2, CUTC, SVIP,
ARL13B, PPHLN1, UBA7, PATL2, GLOD5, OIP5, NUP107, TRAF2, KIF24, VAT1L, PKD1L3, PDS5B, LITAF, E2F4, DTNB, MECR, SPNS3, CDK6, NPPC, RMP64, RETREG3, CDC42BPG, ZKSCAN1, TMED6, XKR8,
NDUFS6, GPCPD1, PRR32, HHIPL1, BTG4, MXRA8, ZNF112, DHX38, TBC1D5, P4HB, ALMS1, HERC6, GLP2R, STYK1, GNMT, C5AR2, SLC43A1, TEX12, ULK4, TSSK2, PGPEP1, KRTAP13-2, CYP2C18, WDR36, COX18,
IL12RB2, EZH2, WWC2, DESI2, IDO1, LIPE, ARFGEF1, EXOC3L2, HGS, NSUN6, BCAS2, CAVIN4, DOK1, SLC29A3, UBQLN1, PARD6B, VAMP7, HABP4, POC5, IKBIP, GZMK, FOXI2, UBXN7, STRA6, MRPS6,
CD82, SCN11A, MIDEAS, GP2, EPHA2, TSG101, YIPF6, CHRNA9, SMS, KRT81, TAS1R3, SVEP1, SLC12A2, KCNQ1, CDX2, PLIN4, MIGA1, ARHGAP35, CHLSN, DDX46, FBXL17, GOLPH3, KPNA1, NELFB, WASF2,
DGAT1, RAB2B, ATP1B3, IMPG2, TRAK1, TRDMT1, PIK3C2B, SEMA6B, CEP57L1, MLLT1, CALML4, CCL22, NRTN, FEN1, ANKRD60, TUSC1, FETUB, ZMAT1, ETV2, QTGAL, ALDH7A1, DNTTIP2, TMED5, RBMX, ADTRP,
SDHA, YIF1A, ADSS1, UTP4, KHDC4, ZBTB39, POLR3GL, KANSL1L, RNASE11, FAP, OOSP2, NAA30, GSTM5, AMPD3, CCDC181, SLC71A2, IL12B, ZNF622, PCYOX1L, SLC25A16, CNOT11, SAP18, MS4A7, TMEM165, TMEM208,
FN3K, SGO1, RNF126, GEMIN7, SLC16A9, ITFG1, RIPK2, OLFML1, AKAP3, PKN3, RPS20, ZAN, CABCOCO1, HOXB6, ST8SIA6, SLC27A2, INPP5B, CLPTM1, SEC16B, SPMIP10, PHOX2B, MMP14, OR51T1, DVL2, ARL1,
PICK1, ESRP2, SALL4, KAT2B, GIGYF1, PRKCQ, ACSL6, FGF12, SCTR, MCMDC2, POP4, COPS7A, SDR42E1, NAT9, CFAP263, MRPL40, ISY1-RAB43, CCDC14, IL33, PTRH1, TMEM205, TLE6, UACA, HDAC2, HHIPL2,
PAN2, CYS1, SUGCT, GGACT, GBF1, GPR87, WWC1, TMEM181, SUSD1, TROAP, GPR45, C1orf216, DNAJB12, ANKRD13C, TREM1, TBX4, PTGIR, CFAP97, HADH, IQCB1, ENPEP, CEP70, G3BP2, PDLIM7, PFKFB1,
RSPO4, TOM1L1, ZSWIM7, RPL6, ANAPC11, OR4K2, HEATR6, DPF2, TSTD2, MPZL3, FN1, CCR9, ITPRIPL1, TSPAN3, PLA2G5, PLAT, IGSF1, SCN4A, HOXC4, HIP1, RAB11B, ADAMTSL3, NUDT9, ART5, C16orf90,
CCDC87, BRCC3, TAOK3, H2BC7, KIF5A, TEAD1, EIF2AK1, SSTR3, PIP4P2, TSHZ1, RNF4, ANAPC16, SERTAD4, KCNMB2, PDE1C, UPK3B, ARAF, MAPRE3, HAT1, LRRIQ3, SYDE1, CLEC1A, TATDN2, LRRC20, CEP63,
ACADL, ZC3H6, PTHLH, NUP210L, PDP2, LRRK1, NAALADL2, LGALS3BP, C9orf85, TCL1A, ACAP3, SPOCK1, MOGS, PHLPP1, ELAVL1, SYNGR4, FOXP3, SLC46A2, EDDM3B, DRG1, CENPU, NXPE4, GAB3, DES, MLXIP,
GATA5, PAX8, RAD51, FOLR1, PHPT1, MCOLN3, IL1A, GDF1, KLF4, RRP1B, NDUFS1, KIF1C, ZNHIT6, NUP160, CD9, ZZEF1, TBX20, TGFBRAP1, MAPKAPK5, AP5M1, APH1A, ADH1C, HSD17B7, BRMS1, PRF1,
SLC16A11, BLOC1S1, KIF2B, HAPLN4, SPATA4, CAPS2, METAP2, DNAJC9, SLC39A13, TSPO, TMEM242, STAG1, ARHGEF2, EIF4ENIF1, HOXA2, SNRNP35, DEF8, CLTRN, SHCBP1, BPIFA1, DCLRE1A, TNS4, KLC3, RCBTB2, UNK,
IFNGR1, SNX30, SEC11C, MRPL24, STARD5, ALG1, MTA3, CXCL17, GM2A, CCT6A, OSBPL1A, ZNF595, SFMBT2, DRC5, COL9A3, GABRA3, CLDN8, TSC1, AKAP8L, SLC25A33, CCR1, CSF2RA, CCHCR1, FMOD, STOML2,
TEX55, XPOT, NPHS2, SLC25A30, KMT2B, HOXA7, PAWR, RBM47, FAM120A, DAZAP2, STK11, H2BC10, PFDN4, ACSM4, LRRC59, TRIM6-TRIM34, APEX1, TMEM218, SLC1A1, RRP9, C1QTNF5, TMOD1, PBK, CENPI, OPA1,
ACTG2, PABIR1, TIGD3, ZFTRAF1, ESM1, WHRN, PHAX, NUMB, CHRDL1, KLF3, SIX5, TGFBR2, PPP2R2A, NDUFB3, MR1, NME8, TMEM67, CYP4F8, FCMR, OSTN, CACUL1, AP1S2, HSDL1, HOXD3, FOXR2,
MEOX1, ELOVL4, VWA8, RBP3, NDUFA5, PAIP2, NSMCE1, MLF1, CCDC121, CARD9, SLC22A8, AP3B1, COQ8A, CIB4, GCM1, GLYAT, KRTDAP, EXO5, PLEKHG4, TECRL, NAIF1, PCDHGB7, XPO4, C16orf46, RALBP1,
TRIM63, ZNF444, BDKRB2, BMX, DSG1, EVI2A, PLD5, MARCHF8, TXLNA, MRPL33, SALL3, TMEM217, TOGARAM2, SHARPIN, ISX, SUPT16H, AGAP3, DDX4, PLEKHG6, UBTD1, OTUD4, ADAMTS20, DCAKD, CPSF3, PABPC1,
CDK12, CLIC4, PIGM, CLMP, CCT8L2, GABRG3, RCAN2, ZNF592, LYAR, FABP12, F11R, OR51A7, EGR4, EIF3A, DCAF12L2, CTNNA3, MNMIP1, CHST9, IP6K3, TMT1A, FHIP1A, BCL2L15, PKD2, OSR1, GPR137C,
TRMO, F2RL1, RBL2, TCEANC2, MSX1, LCN6, FITM1, GTF2F2, FABP2, DLC1, FABP6, PIP4P1, TRIM56, KRT23, MMP25, MUC6, HTR2B, ZNF638, ABRAXAS1, RAB3D, RASAL3, MMUT, ZNF516, STX19, YOD1,
C16orf54, ELAVL3, IL27, BMPR1A, RAB38, XCR1, FAM221A, MRPL45, CRNKL1, CLASP2, ANXA4, ZNF8, ITGB6, FOSL1, RNASEH2A, MED21, AGTR1, SGF29, ENPP6, LAPTM4B, MLEC, C6orf136, TUBGCP4, NDUFA6, ANXA10,
LCMT1, BEND5, SMYD1, AFM, CASC3, DDX42, GP6, TSLIG3A, CDC20, PRKAA2, MAFG, OSBPL6, HIC1, VPS9D1, ARF4, CMPK1, RGL2, NFE2, SQSTM1, LIM2, TLR1, MLLT6, LZTS2, CDCA4, RTL3,
MTMR3, TOGARAM1, SLAMF7, FLI1, PCDH10, IFIT2, OR1B1, ITIH2, ARSI, ASIC1, ZNF473, HOXB4, SRGAP2, OR9A2, CDK5R2, ESPNL, ETV3, CHD6, BARX1, SYCN, EP400, UBE2J1, RASA3, SYPL1, ITSN1,
SOD3, CACNG2, SKP1, CFAP251, VPS72, ING5, UTP6, CDH1, GK2, APOA2, FZR1, CLDND1, PPP4R3B, NR6A1, POLR2J, ZFP28, PSPH, GMNN, COXFA4L3, CCDC85B, RAG1, PSMB7, UBL3, NPR3, EMP2,
PDK4, SRM, WDR35, RTTN, MAIP1, CLGN, EIF2S3, MAPK6, EPHB3, CRB2, TMEM45A, CPTP, GRHL2, KDM3B, NFASC, PARP9, IRF5, NDUFA8, KLHDC7A, LRIG3, MED14, SEPHS2, ZNF518A, CIMIP5, B3GALNT2,
HEYL, TXNIP, MRGPRX3, BPGM, LAG3, HES3, TADA2A, SELENOS, NUDCD3, GNS, FANCD2, RNF144B, SOWAHD, CEP43, GPR37L1, FASLG, LOXL2, UTRN, YJU2B, INPP1, MAF1, ANTXRL, COMMD5, REEP4, RABL3,
EBF1, ZMYM6, ITGB8, SPINDOC, FAM168B, CIMIP2B, LOC100505478, TRIM29, ITK, BET1, LRIG2, OAS3, JAML, KIF2A, RSAD1, KMT5A, STEAP1, NEFH, ECSIT, BOLA3, TAS2R39, SLC67A2, WNT5B, THBD, LAMC3,
DSTN, APOE, LRRC75B, HERPUD1, ALDOA, MED23, IGF2R, LDOC1, ABCB4, ZNF771, SPEM2, TMEM248, FAN1, CSNK1D, KLHL12, ACADSB, MRPL20, VDAC1, LIMK2, MRPS15, NCOA1, COP1, AGRP, B9D1, DPH6,
IL10RB, MEDAG, UBE2V2, JMY, ACAT1, CPEB2, PFDN2, BSND, MCOLN2, ASCC1, SMTNL2, RGN, SAMD4A, SERPINB13, SORD, SEMA5B, TRAM1, CATSPER2, VWDE, ABCA6, SLC26A6, ZNF879, FERMT3, COA8, TRAF3IP2,
PELP1, CNOT6, ELOVL5, RNF133, ELOVL3, TRMT11, CYP2E1, TNFRSF12A, GOLT1B, OR14J1, OLIG2, LRPPRC, SLC29A4, LOC646862, FGF8, CDHR3, UBASH3A, OR51E1, MOXD1, CBLC, NKAPL, FYRD1, FNTB, SMC2, PSIP1,
POLR2E, LRIT1, SECISBP2, SUN5, PKIG, PCMTD1, MAST3, GNA13, SCG3, SERPINB1, CD8B, CHST14, PHLDB1, ATP7A, SNPH, RABEP2, BBC3, C19orf81, MKNK1, ATP5F1D, KANK2, GDPD3, KCTD13, GNPTAB, PRKCH,
OTOP1, ATP6V1B1, CDC25A, AP1M1, RAB22A, DRAM2, BARD1, SUMO3, PAGR1, SNX5, SLC35B2, EID2B, BLMH, SPEM1, COX7A1, ANXA2, NUP188, AMER1, WSCD1, TAAR9, SNX24, GGN, CRACR2B, KCNG1, TSC22D3,
GGA1, PGAP6, CMTM7, BOP1, MRM2, STRIP2, LASP1, TUBA1B, BFSP1, HNRNPF, PAK4, GOLT1A, KLHL21, CYP27A1, SRL, GBP2, CDC16, INCENP, ZCCHC4, CAMTA1, PRDM4, OSTF1, ZMYND19, MAPKAPK3, SIX3,
PCDHGB6, AXDND1, HPSE2, SASH3, SLC19A1, NAA60, PSENEN, POMC, TMEM68, EFEMP1, ANKFN1, PRELID3A, PNKD, DNAAF9, CYP4A11, DEPDC1B, AASDHPPT, PAM16, PRMT9, MMP28, SUMO2, YAE1, KMT5C, EIF2S2, OSER1,
LCOR, KIF13B, OSBPL7, GJB6, CEL, UBE2V1, MND1, CAVIN3, TINAG, ZNF639, CD63, ZFYVE9, CA14, C15orf61, SLC22A25, SYT2, ZNF202, ETFRF1, FNDC11, GRXCR1, CD40LG, FAM171A2, EMID1, PSMB3, GP1BA,
BPTF, DNAJC19, CARMIL2, OLR1, P4HTM, SLC37A2, CSTF3, UBXN1, CREB3L2, POLR1E, TLCD3B, IQCH, CD14, PREX2, LIPK, TENT4B, MYBPC2, HAPLN1, GIN1, ITIH5, RNF13, GALNT6, TRNP1, MCM6, TDRD9,
EZH1, MAPK4, PLK1, SLC25A46, RAB5C, TCIM, UGT2B28, MMP19, RDH16, WFDC2, DNAJB14, PDE6B, CYTH1, FBXO46, NUBP1, TIMP3, MGAT3, PLA2G3, PRXL2C, SKA2, HSD11B1, GUCA1B, ANKRD11, NUFIP1, RPS18,
CYP4A22, DNAH10, SLC35C1, FBXO16, CR1L, TJP1, LIFR, SLC40A1, TPCN2, CAP1, ZC3H7B, TULP3, FNDC3B, EIF5B, UGP2, TAF1C, SIX2, TRAF3IP3, SEPTIN14, SCAF11, TRIM45, TMPRSS11F, AIFM1, RFXANK, FUNDC1,
WDR82, CFAP52, MYLK, ANG, CD2, TOM1L2, FBLN5, ZC3H14, NMUR1, MON1B, PPP1R9B, CHRNB1, ACACB, SYT12, GPSM1, CDK10, MANEA, BSG, ATP6V1C1, SF3B4, TTR, SLC22A6, N4BP2, SLC12A4, PLTP,
ADGRL2, FTSJ1, MAP3K14, HIPK3, ABTB2, SGIP1, SARS2, ZNF385A, VARS2, CYP1A2, ZNF317, NCKAP5, ZNF585A, LGR6, TRPV4, TEX44, STPG3, FCGR1A, LINGO4, UGT8, ENDOV, PLEKHD1, CIDEC, LDLRAP1, MAB21L2,
ACHE, ZFYVE21, ATXN7L3, RHOB, ZBTB4, MAPKAPK2, CLEC10A, ARSA, GPHA2, ZNF367, WTAP, LEMD2, P2RY1, SLC35G6, SDR9C7, CCR8, SNX14, CEP20, SAT1, FOXO1, RP1L1, HADHA, SLC44A1, RBP1, NADK,
DTX3, NCAPH, PODN, PTF1A, SNED1, SNX11, KRT26, RBBP5, EBF3, DDT, HCFC1R1, KCNAB3, ARHGEF39, NDRG4, HSD17B12, IFNB1, AFG2A, BRF1, ABCA1, ACKR4, MLXIPL, CATSPERG, ANKRD53, METRN, PIP5K1A,
ATP2C1, NACC2, GFER, BEGAIN, RSPH4A, PTGES, UGT2A3, RARRES1, TBC1D2, GNB5, C2orf68, MAPK8, NOG, SLK, LXN, RAB4A, DNASE1, HYLS1, CHCT1, PDZK1, TTC33, OR2AG1, MAX, PLA2R1, PRR15,
LRG1, MAPK14, ZNF316, NDP, ERI2, COL13A1, CD300A, ROR2, P3H4, FBH1, NFKBIE, PRMT2IP, OTUD6B, KCNK16, DELE1, MSGN1, SLC35B3, SLC24A5, SCN4B, GUCA2A, HNRNPR, CD200R1, TPP1, EHBP1, SF3B5,
ATP12A, FNBP4, NOP58, GREM1, HDAC8, TVP23A, TIMM8B, C8orf33, ACTL9, AAMDC, VPS37C, FAF1, EXOC3L4, MMP24, ARX, WDR55, CAB39L

Set: intermediate stratum of r10Ve
